ZAP70
Homo sapiens, Harmonizome dataset Kinase Library Tyrosine Kinome Atlas

zeta-chain (TCR) associated protein kinase 70kDa. This gene encodes an enzyme belonging to the protein tyrosine kinase family, and it plays a role in T-cell development and lymphocyte activation. This enzyme, which is phosphorylated on tyrosine residues upon T-cell antigen receptor (TCR) stimulation, functions in the initial step of TCR-mediated signal transduction in combination with the Src family kinases, Lck and Fyn. This enzyme is also essential for thymocyte development. Mutations in this gene cause selective T-cell defect, a severe combined immunodeficiency disease characterized by a selective absence of CD8-positive T-cells. Two transcript variants that encode different isoforms have been found for this gene. [provided by RefSeq, Jul 2008] (NCBI Entrez Gene Database, 7535)

Set type: kinase
Association: substrate-kinase associations from high-thorughput and low-thoroughput phosphoproteomics data
Measurement: protein expression by mass spectrometry

Genes (100):
PDS5B LCP2 PDCD5 LRBA TRPC6 PM20D2 SH3BP2 THEMIS2 ARHGEF40 ARHGAP35 PLD1 PI4K2A IRS4 SH2D1B BYSL IL7R ABCC2 CENPF ZSCAN25 DLG3 BLNK POMGNT1 TNRC6B DPF2 DGKK
PDZK1IP1 FOXM1 MLEC LAX1 SF3A3 ARHGAP30 HEMGN MAT2A DYNC1LI1 DYNC1LI2 NAALADL2 CDK5RAP2 MCC FGD5 F5 RNF2 C9orf78 MARVELD3 PARD6B ARHGAP5 PSMA8 SH2D3C WBP2 CEP43 CD82
MAP3K3 CKAP4 EIF4EBP1 PRRC2B GAB3 HCFC2 CASQ2 DDIAS EPB41L5 RABL6 PELP1 RAC1 SFSWAP ZNF598 IL1R1 MEF2A TIGIT ZNF639 TRAF3IP2 CEP68 CHCHD2 GPATCH11 PSMB4 COPB2 MND1
LOC102725035 SLC6A8 NUFIP2 SIPA1L1 SRL NIBAN2 SLC12A5 TRPV2 NFATC4 PLPPR4 ARHGEF16 DOK4 KAT2A DOK2 HBS1L BAG4 STRIP1 ALOX5 PTPN7 SON KCTD12 RPS14 KAT2B MFAP1 CD93
